Disease: hordeolum
Species: Rattus norvegicus
Database: Rat Genome Database disease ontology annotations
Description: An eyelid disease that is characterized by an infection of the sebaceous glands at the base of the eyelashes. Styes are generally caused by a Staphylococcus aureus bacterial infection.
Identifier: DOID:9909
Synonyms: boil of eyelid; furuncle of eyelid; stye; styes
Parent terms: is a eyelid disease; is a Bacterial Eye Infections
Evidence codes: ISO sequence orthology

Genes annotated directly (1):
- Adnp (activity-dependent neuroprotector homeobox): ISO from ClinVar PMID:24531329
